# adenine transport

Organism: Schizosaccharomyces pombe
Source: Gene Ontology annotations
Aspect: biological process
Evidence codes: IBA biological aspect of ancestor

The directed movement of adenine, 6-aminopurine, into, out of or within a cell, or between cells, by means of some agent such as a transporter or pore.

Genes annotated directly (1):
- SPOM_SPBC887.17 (transmembrane transporter): involved in, IBA

Identifier: GO:0015853
Synonyms: adenine transmembrane transport
Parent terms: is a purine nucleobase transport
Child terms with annotated genes: adenine import across plasma membrane (1)
